Organism: Mus musculus
Source: Alliance of Genome Resources disease annotations
Evidence codes: IEA electronic annotation

Associated genes (36):
- Ehmt2 (euchromatic histone lysine N-methyltransferase 2): marker via orthology, IEA based on Ehmt2 (Rno)
- Slc6a4 (solute carrier family 6 (neurotransmitter transporter, serotonin), member 4): marker via orthology, IEA based on Slc6a4 (Rno)
- Mat2a (methionine adenosyltransferase 2A): marker via orthology, IEA based on Mat2a (Rno)
- Rasgrf1 (RAS protein-specific guanine nucleotide-releasing factor 1): marker via orthology, IEA based on Rasgrf1 (Rno)
- Igf1r (insulin-like growth factor I receptor): marker via orthology, IEA based on Igf1r (Rno)
- Crhr1 (corticotropin releasing hormone receptor 1): marker via orthology, IEA based on Crhr1 (Rno)
- Igf1 (insulin-like growth factor 1): marker via orthology, IEA based on Igf1 (Rno)
- Gabrg2 (gamma-aminobutyric acid type A receptor, subunit gamma 2): marker via orthology, IEA based on Gabrg2 (Rno)
- Oprl1 (opioid receptor-like 1): marker via orthology, IEA based on Oprl1 (Rno)
- Slc25a12 (solute carrier family 25 (mitochondrial carrier, Aralar), member 12): marker via orthology, IEA based on Slc25a12 (Rno)
- Dnmt3b (DNA methyltransferase 3B): marker via orthology, IEA based on Dnmt3b (Rno)
- Nr3c2 (nuclear receptor subfamily 3, group C, member 2): marker via orthology, IEA based on Nr3c2 (Rno)
- Psmb1 (proteasome (prosome, macropain) subunit, beta type 1): implicated via orthology, IEA based on psmb1 (Dre)
- Hdac2 (histone deacetylase 2): marker via orthology, IEA based on Hdac2 (Rno)
- Setd7 (SET domain containing (lysine methyltransferase) 7): marker via orthology, IEA based on Setd7 (Rno)
- Mtr (5-methyltetrahydrofolate-homocysteine methyltransferase): marker via orthology, IEA based on Mtr (Rno)
- Pdyn (prodynorphin): marker via orthology, IEA based on Pdyn (Rno)
- Drd2 (dopamine receptor D2): implicated via orthology, IEA based on Drd2 (Rno)
- Hc (hemolytic complement): marker via orthology, IEA based on C5 (Rno)
- Gabrb3 (GABRB3, gamma-aminobutyric acid type A receptor subunit beta 3): marker via orthology, IEA based on Gabrb3 (Rno)
- Pnoc (prepronociceptin): marker via orthology, IEA based on Pnoc (Rno)
- Dio3 (deiodinase, iodothyronine type III): marker via orthology, IEA based on Dio3 (Rno)
- Mecp2 (methyl CpG binding protein 2): marker via orthology, IEA based on Mecp2 (Rno)
- Psmc6 (proteasome (prosome, macropain) 26S subunit, ATPase, 6): implicated via orthology, IEA based on psmc6 (Dre)
- Oprk1 (opioid receptor, kappa 1): marker via orthology, IEA based on Oprk1 (Rno)
- Prl (prolactin): marker via orthology, IEA based on Prl (Rno)
- Ube3a (ubiquitin protein ligase E3A): marker via orthology, IEA based on Ube3a (Rno)
- C3 (complement component 3): marker via orthology, IEA based on C3 (Rno)
- Dnmt1 (DNA methyltransferase 1): marker via orthology, IEA based on Dnmt1 (Rno)
- Pomc (pro-opiomelanocortin-alpha): implicated via orthology, IEA based on POMC (Hsa)
- Per2 (period circadian clock 2): implicated via orthology, IEA based on PER2 (Hsa)
- Avp (arginine vasopressin): marker via orthology, IEA based on Avp (Rno)
- Grin2b (glutamate receptor, ionotropic, NMDA2B (epsilon 2)): marker via orthology, IEA based on Grin2b (Rno)
- Pten (phosphatase and tensin homolog): marker via orthology, IEA based on Pten (Rno)
- Hsd11b2 (hydroxysteroid 11-beta dehydrogenase 2): marker via orthology, IEA based on Hsd11b2 (Rno)
- Hdac4 (histone deacetylase 4): marker via orthology, IEA based on Hdac4 (Rno)

Further genes annotated to more specific terms (9):
- Ank3 (ankyrin 3, epithelial)
- Arhgef10 (Rho guanine nucleotide exchange factor 10)
- Rhoa (ras homolog family member A)
- Rps6ka1 (ribosomal protein S6 kinase A1)
- Slc13a2 (solute carrier family 13 (sodium-dependent dicarboxylate transporter), member 2)
- Slc13a5 (solute carrier family 13 (sodium-dependent citrate transporter), member 5)
- Tmcc1 (transmembrane and coiled coil domains 1)
- Tmcc2 (transmembrane and coiled-coil domains 2)
- Tmcc3 (transmembrane and coiled coil domains 3)

Disease: fetal alcohol spectrum disorder
A specific developmental disorder and physical disorder that is characterized by physical, behavioral and learning birth defects resulting from maternal ingestion of alcohol during pregnancy.
Identifier: DOID:0050696
Synonyms: FAE (fetal alcohol effects); FASD; fetal alcohol syndrome; growth retardation, facial abnormalities, and central nervous system dysfunction
Parent terms: is a specific developmental disorder; is a alcohol-induced mental disorder; is a Fetal Diseases
Child terms with annotated genes: fetal alcohol syndrome (1); alcohol-related neurodevelopmental disorder (5); alcohol-related birth defects (3)
